Organism: Homo sapiens
Source: Probes & Drugs

Targets (5):
- NPC1 (NPC intracellular cholesterol transporter 1): biochemical pActivity 6.4
- HPGD (15-hydroxyprostaglandin dehydrogenase): biochemical pActivity 4.5
- RORC (RAR related orphan receptor C): biochemical pActivity 5.0
- ALDH1A1 (aldehyde dehydrogenase 1 family member A1): biochemical pActivity 4.95
- FTL (ferritin light chain): biochemical pActivity 4.45

Compound: PD227837
